Organism: Rattus norvegicus
Source: Alliance of Genome Resources disease annotations
Evidence codes: IAGP association of genotype and phenotype; IEA electronic annotation

Associated genes (75):
- Adrb3 (adrenoceptor beta 3): implicated via orthology, IEA based on ADRB3 (Hsa)
- Afp (alpha-fetoprotein): marker via orthology, IEA based on AFP (Hsa)
- Akt2 (AKT serine/threonine kinase 2): implicated via orthology, IEA based on AKT2 (Hsa)
- Ang (angiogenin): marker via orthology, IEA based on ANG (Hsa)
- Ang2 (angiogenin, ribonuclease A family, member 2): marker via orthology, IEA based on ANG (Hsa)
- Apc (APC regulator of WNT signaling pathway): implicated via orthology, IEA based on APC (Hsa)
- Apex1 (apurinic/apyrimidinic endodeoxyribonuclease 1): implicated via orthology, IEA based on APEX1 (Hsa)
- Ar (androgen receptor): implicated via orthology, IEA based on AR (Hsa)
- Atm (ATM serine/threonine kinase): implicated via orthology, IEA based on ATM (Hsa)
- Atr (ATR checkpoint kinase): implicated via orthology, IEA based on MEC1 (Sce)
- Bad (BCL2-associated agonist of cell death): implicated via orthology, IEA based on BAD (Hsa)
- Bag1 (BAG cochaperone 1): marker via orthology, IEA based on BAG1 (Hsa)
- Bcl2l1 (Bcl2-like 1): marker via orthology, IEA based on BCL2L1 (Hsa)
- Brca2 (BRCA2, DNA repair associated): implicated via orthology, IEA based on BRCA2 (Hsa)
- Bst2 (bone marrow stromal cell antigen 2): implicated via orthology, IEA based on BST2 (Hsa)
- Cd59b (CD59b molecule): marker via orthology, IEA based on CD59 (Hsa)
- Cd9 (CD9 molecule): marker via orthology, IEA based on CD9 (Hsa)
- Cdc25b (cell division cycle 25B): marker via orthology, IEA based on CDC25B (Hsa)
- Cdc25c (cell division cycle 25C): implicated via orthology, IEA based on CDC25C (Hsa)
- Cdh1 (cadherin 1): implicated via orthology, IEA based on CDH1 (Hsa)
- Cdkn2a (cyclin-dependent kinase inhibitor 2A): implicated, IAGP PMID:18558284
- Cdkn2b (cyclin-dependent kinase inhibitor 2B): implicated, IAGP PMID:18558284
- Chi3l1 (chitinase 3 like 1): marker via orthology, IEA based on CHI3L1 (Hsa)
- Comt (catechol-O-methyltransferase): implicated via orthology, IEA based on COMT (Hsa)
- Cyp19a1 (cytochrome P450, family 19, subfamily a, polypeptide 1): implicated via orthology, IEA based on CYP19A1 (Hsa)
- Cyp1a1 (cytochrome P450, family 1, subfamily a, polypeptide 1): implicated via orthology, IEA based on CYP1A1 (Hsa)
- Cyp1a2 (cytochrome P450, family 1, subfamily a, polypeptide 2): implicated via orthology, IEA based on CYP1A2 (Hsa)
- Egf (epidermal growth factor): implicated via orthology, IEA based on EGF (Hsa)
- Errfi1 (ERBB receptor feedback inhibitor 1): implicated via orthology, IEA based on Errfi1 (Mmu)
- Fgf1 (fibroblast growth factor 1): marker via orthology, IEA based on FGF1 (Hsa)
- Fgf2 (fibroblast growth factor 2): marker via orthology, IEA based on FGF2 (Hsa)
- Ghrh (growth hormone releasing hormone): marker via orthology, IEA based on GHRH (Hsa)
- Hoxb13 (homeo box B13): marker via orthology, IEA based on HOXB13 (Hsa)
- Htra2 (HtrA serine peptidase 2): marker via orthology, IEA based on HTRA2 (Hsa)
- Il10 (interleukin 10): marker via orthology, IEA based on IL10 (Hsa)
- Jak1 (Janus kinase 1): implicated via orthology, IEA based on JAK1 (Hsa)
- Jup (junction plakoglobin): marker via orthology, IEA based on JUP (Hsa)
- Lta (lymphotoxin alpha): implicated via orthology, IEA based on LTA (Hsa)
- Mcm4 (minichromosome maintenance complex component 4): implicated via orthology, IEA based on MCM4 (Sce)
- Mcph1 (microcephalin 1): implicated via orthology, IEA based on MCPH1 (Hsa)
- Mir21 (microRNA 21): marker via orthology, IEA based on MIR21 (Hsa)
- Mlh3 (mutL homolog 3): implicated via orthology, IEA based on MLH3 (Hsa)
- Mmp7 (matrix metallopeptidase 7): marker via orthology, IEA based on MMP7 (Hsa)
- Mre11 (MRE11 double strand break repair nuclease): implicated via orthology, IEA based on MRE11 (Hsa)
- Msh3 (mutS homolog 3): implicated via orthology, IEA based on MSH3 (Hsa)
- Msh6 (mutS homolog 6): implicated via orthology, IEA based on MSH6 (Hsa)
- Notch1 (notch receptor 1): marker via orthology, IEA based on NOTCH1 (Hsa)
- Notch4 (notch receptor 4): marker via orthology, IEA based on NOTCH4 (Hsa)
- Pgm1 (phosphoglucomutase 1): implicated via orthology, IEA based on PGM1 (Hsa)
- Pik3cb (phosphatidylinositol-4,5-bisphosphate 3-kinase, catalytic subunit beta): marker via orthology, IEA based on PIK3CB (Hsa)
- Pik3cd (phosphatidylinositol-4,5-bisphosphate 3-kinase, catalytic subunit delta): implicated via orthology, IEA based on PIK3CD (Hsa)
- Pik3r1 (phosphoinositide-3-kinase regulatory subunit 1): implicated via orthology, IEA based on PIK3R1 (Hsa)
- Pold1 (DNA polymerase delta 1, catalytic subunit): implicated via orthology, IEA based on POL3 (Sce)
- Pole (DNA polymerase epsilon, catalytic subunit): implicated via orthology, IEA based on POLE (Hsa); IEA based on POL2 (Sce)
- Pten (phosphatase and tensin homolog): implicated via orthology, IEA based on Pten (Mmu)
- Rad21 (RAD21 cohesin complex component): implicated via orthology, IEA based on RAD21 (Hsa)
- Rnf43 (ring finger protein 43): implicated via orthology, IEA based on RNF43 (Hsa)
- Runx1 (RUNX family transcription factor 1): marker via orthology, IEA based on RUNX1 (Hsa)
- Shbg (sex hormone binding globulin): implicated via orthology, IEA based on SHBG (Hsa)
- Smad2 (SMAD family member 2): marker via orthology, IEA based on SMAD2 (Hsa)
- Smad3 (SMAD family member 3): marker via orthology, IEA based on SMAD3 (Hsa)
- Smad7 (SMAD family member 7): marker via orthology, IEA based on SMAD7 (Hsa)
- Socs2 (suppressor of cytokine signaling 2): implicated via orthology, IEA based on SOCS2 (Hsa)
- Spag9 (sperm associated antigen 9): marker via orthology, IEA based on SPAG9 (Hsa)
- Stk11 (serine/threonine kinase 11): marker via orthology, IEA based on STK11 (Hsa) | implicated via orthology, IEA based on Stk11 (Mmu)
- Sult1a1 (sulfotransferase family 1A member 1): implicated via orthology, IEA based on SULT1A1 (Hsa)
- Sult1e1 (sulfotransferase family 1E member 1): implicated via orthology, IEA based on SULT1E1 (Hsa)
- Tff1 (trefoil factor 1): marker via orthology, IEA based on TFF1 (Hsa)
- Timp4 (TIMP metallopeptidase inhibitor 4): marker via orthology, IEA based on TIMP4 (Hsa)
- Tnfrsf1a (TNF receptor superfamily member 1A): marker via orthology, IEA based on TNFRSF1A (Hsa)
- Tnfrsf1b (TNF receptor superfamily member 1B): marker via orthology, IEA based on TNFRSF1B (Hsa)
- Tp53 (tumor protein p53): implicated via orthology, IEA based on Trp53 (Mmu)
- Tymp (thymidine phosphorylase): marker via orthology, IEA based on TYMP (Hsa)
- Ugt1a1 (UDP glucuronosyltransferase family 1 member A1): implicated via orthology, IEA based on UGT1A1 (Hsa)
- Wt1 (WT1 transcription factor): marker via orthology, IEA based on WT1 (Hsa)

Further genes annotated to more specific terms (101):
- Angpt1 (angiopoietin 1)
- Angpt2 (angiopoietin 2)
- Areg (amphiregulin)
- Arid1a (AT-rich interaction domain 1A)
- Atp7b (ATPase copper transporting beta)
- Aurka (aurora kinase A)
- Aurkb (aurora kinase B)
- Axin2 (axin 2)
- Bet1l (Bet1 golgi vesicular membrane trafficking protein-like)
- Birc5 (baculoviral IAP repeat-containing 5)
- Bmp4 (bone morphogenetic protein 4)
- Braf (B-Raf proto-oncogene, serine/threonine kinase)
- Bsg (basigin)
- Ca9 (carbonic anhydrase 9)
- Ccnb1 (cyclin B1)
- Ccne1 (cyclin E1)
- Cd55 (CD55 molecule (Cromer blood group))
- Cd82 (Cd82 molecule)
- Cdh13 (cadherin 13)
- Cdk2 (cyclin dependent kinase 2)
- Cdkn1b (cyclin-dependent kinase inhibitor 1B)
- Cga (glycoprotein hormones, alpha polypeptide)
- Chek2 (checkpoint kinase 2)
- Ctnnb1 (catenin beta 1)
- Daxx (death-domain associated protein)
- Dnmt1 (DNA methyltransferase 1)
- Dnmt3b (DNA methyltransferase 3 beta)
- Ebag9 (estrogen receptor binding site associated antigen 9)
- Eftud2 (elongation factor Tu GTP binding domain containing 2)
- Egfr (epidermal growth factor receptor)
- Eno2 (enolase 2)
- Erap1 (endoplasmic reticulum aminopeptidase 1)
- Erbb2 (erb-b2 receptor tyrosine kinase 2)
- Erbb3 (erb-b2 receptor tyrosine kinase 3)
- Erbb4 (erb-b2 receptor tyrosine kinase 4)
- Esr1 (estrogen receptor 1)
- Fgf7 (fibroblast growth factor 7)
- Fgfr2 (fibroblast growth factor receptor 2)
- Foxo3 (forkhead box O3)
- Gpx3 (glutathione peroxidase 3)
- Grb2 (growth factor receptor bound protein 2)
- Gsk3b (glycogen synthase kinase 3 beta)
- H19 (H19 imprinted maternally expressed transcript)
- Hdac3 (histone deacetylase 3)
- Hras (HRas proto-oncogene, GTPase)
- Hrasl1 (HRas proto-oncogene, GTPase like 1)
- Igfbp3 (insulin-like growth factor binding protein 3)
- Inha (inhibin subunit alpha)
- Inhba (inhibin subunit beta A)
- Irf1 (interferon regulatory factor 1)
- Jun (Jun proto-oncogene, AP-1 transcription factor subunit)
- Kdr (kinase insert domain receptor)
- Khdc3 (KH domain containing 3, subcortical maternal complex member)
- Kiss1 (KiSS-1 metastasis-suppressor)
- Kit (KIT proto-oncogene receptor tyrosine kinase)
- Kras (KRAS proto-oncogene, GTPase)
- Lnpep (leucyl and cystinyl aminopeptidase)
- Mapk1 (mitogen activated protein kinase 1)
- Mapk3 (mitogen activated protein kinase 3)
- Mei1 (meiotic double-stranded break formation protein 1)
- Mir152 (microRNA 152)
- Mlh1 (mutL homolog 1)
- Mmp2 (matrix metallopeptidase 2)
- Mmp8 (matrix metallopeptidase 8)
- Mmp9 (matrix metallopeptidase 9)
- Msh2 (mutS homolog 2)
- Ncoa1 (nuclear receptor coactivator 1)
- Ncor2 (nuclear receptor co-repressor 2)
- Nkx2-1 (NK2 homeobox 1)
- Nlrp2 (NLR family pyrin domain containing 2)
- Nos3 (nitric oxide synthase 3)
- Pdcd10 (programmed cell death 10)
- Pdgfra (platelet derived growth factor receptor alpha)
- Pdgfrb (platelet derived growth factor receptor beta)
- Prkca (protein kinase C, alpha)
- Ptges (prostaglandin E synthase)
- Ptgs1 (prostaglandin-endoperoxide synthase 1)
- Ptk2 (protein tyrosine kinase 2)
- Rassf1 (Ras association domain family member 1)
- Rrm2 (ribonucleotide reductase regulatory subunit M2)
- Runx3 (RUNX family transcription factor 3)
- Sf3b1 (splicing factor 3b, subunit 1)
- Sfn (stratifin)
- Sfnl1 (stratifin like 1)
- Smad4 (SMAD family member 4)
- Sparc (secreted protein acidic and cysteine rich)
- Spp1 (secreted phosphoprotein 1)
- St14 (ST14 transmembrane serine protease matriptase)
- Tes (testin LIM domain protein)
- Tesl (testis derived transcript-like)
- Tesl1 (testin LIM domain protein like 1)
- Tesl2 (testin LIM domain protein like 2)
- Tgfbr3 (transforming growth factor beta receptor 3)
- Timp1 (TIMP metallopeptidase inhibitor 1)
- Timp2 (TIMP metallopeptidase inhibitor 2)
- Top6bl (TOP6B like initiator of meiotic double strand breaks)
- Tsg101 (tumor susceptibility 101)
- Wif1 (Wnt inhibitory factor 1)
- Wnt2 (Wnt family member 2)
- Wnt4 (Wnt family member 4)
- Wnt5a (Wnt family member 5A)

Disease: endometrial cancer
A uterine cancer that is located in tissues lining the uterus.
Identifier: DOID:1380
Synonyms: cancer of endometrium; cancer of the endometrium; endometrial Ca; endometrial cancers; endometrium cancer; endometrium cancers
Parent terms: is a endometriosis; is a uterine cancer; is a Endometrial Neoplasms
Child terms with annotated genes: endometrial carcinoma (101); gestational trophoblastic neoplasm (10); endometrial stromal tumor (1)
